Organism: Mus musculus
Source: Enrichr library Allen Brain Atlas
Set type: genes expressed above or below the brain average in a brain structure
Resource: http://www.brain-map.org/

Up-regulated or higher (301):
Abca4, Abhd10, Abhd2, Abraxas2, Acad11, Ace, Acy3, Adgrv1, Adora3, Agpat3, Agr3, Akr1b1, Aldh1a3, Aldh2, Alox12, Ampd2, Aqp11, Armcx5, Asb14, Atad3a, Atg2a, Atg2b, Atp11a, Atp8b1, Batf,
Bbs1, Bbs5, Bgn, Bloc1s1, Bmp6, Bola1, C11ORF24, C14ORF119, C16ORF58, C16ORF86, C4ORF19, C4ORF33, C4ORF51, C6ORF118, C9ORF64, Ca5a, Cab39l, Capza3, Castor2, Catsper2, Cdv3, Cdx4, Cept1, Cflar, Chchd4,
Chrna1, Cldn1, Cldn16, Cobll1, Cog5, Col11a2, Col9a2, Comtd1, Cox11, Crat, Crebl2, Crip3, Crybg2, Csgalnact2, Csk, Ctnna1, CTSV, Cyp2s1, Cyp7a1, Cys1, Dach1, Dand5, Dbh, Dcun1d1, Ddx21,
Ddx47, Ddx59, Dennd2c, Dgat1, Disp1, Dmbx1, Dmrta1, Dop1a, Dtnbp1, Ebf4, Ebpl, Egflam, Elavl1, Elovl7, Emx2, Erlin2, Fam135a, Fam162a, Fam81b, Fan1, Fbxo33, Folr1, Foxa3, Frmpd1, Gabpa,
Gadd45gip1, Galntl5, Gemin7, Gfra3, Ghrh, Gkap1, Glra2, Gpx2, Gsto1, Gtf2e1, Hadhb, Hectd3, Hepacam2, Hmx1, Ibtk, Idua, Igf1, Igfbp2, Igsf5, Il6ra, Ino80d, Ints4, Isca2, Jag2, Kdm4d,
Kdm5d, KIAA0196, KIAA0391, KIAA1324L, Kif17, Klf1, Klhl32, Klhl38, Kntc1, Krt18, Lad1, Lemd3, Lgals2, Limd1, Lipt2, Lrrc46, Lrrc69, Ly6g5b, Marchf11, Mast4, Mavs, Mettl15, Micall2, Mier3, Mocs2,
Mospd3, Mrm1, Mrpl18, Mrps10, Msgn1, Mthfsd, Mtrf1l, Mul1, Nap1l4, Ndufa3, Nhlh2, Nox1, Noxo1, Nsdhl, Nsmaf, Nucb1, Nudcd1, Olig3, Or4n5, Or51i2, Or6f1, Osgin1, Osgin2, Otp, Ovgp1,
P2rx5, Parn, Pbxip1, Pcolce2, Pdzd7, Pgm3, Pgpep1l, Phb1, Phox2a, Pkd2l1, Plac8, Plekha8, Plekhn1, Plxnb2, Pm20d1, Pmepa1, Ppa1, Ppl, Prdm11, Prkar2a, Prkdc, Prmt3, Prodh2, Pstk, Rab33b,
Ralgps1, Rassf6, Raver1, Rel, Rfxank, Rhag, Rhoq, Rida, Rln3, Rnd2, Rpp14, Rps17, Sc5d, Scaper, Scpep1, Sec24b, Sema3b, Serac1, Serpinf1, Sh3gl1, She, Slc16a1, Slc1a4, Slc22a5, Slc24a5,
Slc28a3, Slc31a1, Slc35b3, Slc67a1, Slc6a2, Smpdl3a, Sntb1, Snx32, Sostdc1, Sox5, Spsb1, Srp68, Srsf9, St8sia4, Stard9, Rp2, Stx17, Susd3, Sycp2, Tab3, Tada2b, Taf5, TAZ, Tbx15, Tbxas1,
Tc2n, Tcn2, Tff3, Tgfb2, Tgif1, Tjp3, Tln1, Tm9sf4, Tmc4, Tmem176b, Tmem186, Tmem192, Tmem204, Tmem207, Tmem209, Tmem225, Tmem61, Tmem72, Tmprss11a, Tonsl, Traf7, Trim66, Trim7, Trmt112, Trpm7,
Tspan12, Tspan32, Ttc9c, Ttll5, Ttn, Tymp, Ubr4, Uck1, Usp20, Usp39, Vat1, Vcam1, Wrap53, Xrra1, Zfp112, Zfp142, Zfp276, Zfp593, Zfp622, Zfx, Zfyve16, ZNF35, ZNF397, Znrd2, Znrf4,
Zup1

Down-regulated or lower (300):
A1cf, Aadac, Aadat, Ccr10, Adam11, Adam2, Agpat5, Alkbh7, Alpi, Angel1, Angpt2, Ankrd2, APOBEC3B, Apoh, Appbp2, Arg1, Atf7ip2, Aup1, Banp, Barhl1, Bcl2l11, Bcl7c, Bet1l, Btbd2, Btg2,
C11ORF54, C11ORF68, C11ORF85, C11ORF94, C14ORF39, C16ORF93, C19ORF25, C1ORF100, C1ORF123, C1ORF56, C1qtnf3, C2ORF47, C2ORF50, C2ORF72, C6ORF15, Card11, Cbx2, Ccdc77, Ccdc7a, Ccdc86, Cd300e, Cd5, Cdc20, Cdh16, Chac2,
Chst9, Cidea, Cinp, Clca2, Cnga1, Col22a1, Cpa4, Crabp2, Crls1, Cryba1, Crygc, Cwf19l1, Cxcl13, Dbf4, Dctpp1, Derl2, Dhfr, Duoxa1, Ebp, Ect2, Edaradd, Edn2, Eefsec, Efcab7, Eif3m,
Eif4ebp2, Elp4, Erbb2, Ern1, Esrp2, Etaa1, Etv2, Extl3, Faim, Fam20a, Fancd2, Fblim1, Fbxl18, Fcna, Fcrl1, Fgd2, Foxh1, Frmd6, Frzb, Gabra5, Garin5b, Gdf2, Gdf6, Gnmt, Golt1a,
Grhl1, Gsc, Gsc2, Gsta3, Gtf2e2, H2ac15, Hacd4, Hars2, Hbs1l, Hc, Higd1c, Hipk4, Hook2, Hormad2, Hoxc12, Hsd3b7, Htr6, Htra1, Htra4, Icam2, Il23r, Il2rb, Ilf2, Ilkap, Irak3,
Itgam, Itgb7, Kif2c, Klhdc4, Klhl10, Klk12, Krt1, Krt15, Lap3, Lcn8, Lect2, Lgsn, Lhx2, Lipg, Lmbr1, Lpar4, Lrrc40, Lsm2, Ltf, Ly96, Lypd6, Mab21l3, Man1c1, Map3k15, Mbl2,
Med25, Med6, Metap2, Mettl8, Mfap2, Mical1, Mmp13, Mmp21, Mgat1, Mpp3, Pip, Mtx1, Myom3, Nadsyn1, Napepld, Nars2, Nat14, Ncaph, Nfu1, Noc4l, Nxnl1, Olah, Oplah, Opn4, Or10p1,
Or10s1, OR11L1, OR1I1, OR2T8, Or52b2, OR7C1, OR8H1, Or9a2, Osbpl6, Pacrgl, Pah, Pan3, Parp9, PCDHGB3, Pcdhgb5, Peli1, Phf23, Pik3c2a, Pkhd1l1, Pla2g15, Pla2g1b, Plekhf1, Plscr1, Plxnc1, Pnpla1,
Polr2h, Polr3f, Pou4f2, Pou4f3, Ppp1r9b, Proc, Prss23, Prss45, Psmb8, Psmg3, Tep1, Pxk, Rab17, Rab27a, Rad51ap1, Rad51c, Ramp1, Rassf1, Rbm4b, Rbpjl, Rcc1, Rccd1, Retreg1, Rhebl1, Rlbp1,
Rnase10, Rnpc3, Rpap2, Rps6kb1, Sack1e, Satl1, Scn3a, Sdhaf4, Sebox, SERPINA1, Sfxn2, Sgce, Sh3tc2, SI, Sirpb1a, Sla2, Slc16a11, Slc17a4, Slc22a16, Gda, Slc25a41, SLC35E2B, Slc38a11, Slc66a1, Smc4,
Smc5, Smg5, Smpd4, Sowahd, Sp3, Sp6, Spint1, Sqor, Sstr1, Svbp, Syngr4, Sytl4, Tap2, Tas1r1, TAS2R41, Tbc1d10a, Tcap, Tdg, Tdp1, Terb1, Tesk2, Tlr1, Tmem121b, Tmem144, Tmem174,
Tmem202, Tnfrsf11b, Tpd52l1, Trdmt1, Trpc6, Tspan14, Ttc8, Uhrf1, Ung, Vax1, Vps37c, Vwde, Xpo1, Xrcc4, Yipf4, Zc3h10, Zcchc24, Zdhhc4, Zdhhc6, Zfp422, ZNF384, Zpld1, Zscan20, Zswim1, Zswim3

Gene list: periventricular stratum of r4Lim
